# UDP-N-acetyl-D-glucosamine biosynthesis II

Organism: Homo sapiens
Source: HumanCyc, ConsensusPathDB

Genes (5):
- GFPT2 (glutamine--fructose-6-phosphate transaminase 2)
- GNPNAT1 (glucosamine-phosphate N-acetyltransferase 1)
- UAP1 (UDP-N-acetylglucosamine pyrophosphorylase 1)
- GFPT1 (glutamine--fructose-6-phosphate transaminase 1)
- PGM3 (phosphoglucomutase 3)
